# nucleolar chromatin organization

Organism: Homo sapiens
Source: Harmonizome dataset GO Biological Process Annotations 2025
Set type: biological process
Association: gene-biological process associations from curated gene annotations
Measurement: association by literature curation

Genes (8):
SIRT1 SIRT2 DDX11 BEND3 RRP8 SMARCA5 BAZ2A SUV39H1

Link: http://amigo.geneontology.org/amigo/term/GO:1990700
